Gene list: SRP14-AS1
Species: Homo sapiens
Database: Enrichr library lncHUB lncRNA Co-Expression
Set type: genes whose expression correlates most with the named gene across public RNA-seq samples
Resource: https://amp.pharm.mssm.edu/lnchub/

Genes (100):
ACYP2, ADHFE1, ANKRD24, ARIH2OS, ARMC12, ATP6V0E2, BBS2, C10orf143, C11orf71, C18orf32, C3orf18, CDIP1, CDKL3, CDNF, CIRBP, CLCN6, COA5, CYB5D2, CZIB, DCAKD, DEMA1, DMAC2L, ELAC1, ENDOV, ETFBKMT,
EZH1, FAM13C, FAM228B, FAM229B, FAN1, FBXO44, FMC1, GABARAPL2, GATD3, GATD3B, GKAP1, GTF2IRD2, GTF2IRD2B, HDHD2, IDNK, IFT27, IGIP, INCA1, IQCK, IVD, KLF15, KLHDC1, KYAT1, LYRM9, MAPDA,
MED9, MOCS1, MOCS2, MORN4, MPC1, MPI, MTERF2, MTFR1L, MTMR10, NICN1, NUDT6, OGG1, PEBP1, PEX12, PIGH, PLA2G6, POLR3GL, POMT1, POU6F1, PPP1R3E, PTGR2, RAB41, SAFB2, SAT2, SERINC4,
SIRT3, SMDT1, SMIM11, SMIM11B, SNRPN, SNURF, STKLD1, SURF1, TATDN3, TCTA, TMEM175, TMEM42, TMT1A, UBE2D4, UCK1, USP20, WBP2, ZBED11, ZCWPW1, ZFP2, ZMAT1, ZNF582, ZNF596, ZNF76, ZNF862
